Organism: Homo sapiens
Source: TFLink, small-scale evidence

Targets (73):
- ABCB1 (ATP binding cassette subfamily B member 1): inferred by curator [TFactS_via_DoRothea, TFe_via_DoRothEA]; PMID 22761861, 18301748, 22458515
- ACADSB (acyl-CoA dehydrogenase short/branched chain): chromatin immunoprecipitation assay, inferred by curator [GTRD, ReMap, TFactS_via_DoRothea]; PMID 22761861, 29126285, 27924024, 12351634
- ADIPOR1 (adiponectin receptor 1): chromatin immunoprecipitation assay, inferred by curator [GTRD, TRRUST]; PMID 29087512, 27924024, 20125105
- AGRP (agouti related neuropeptide): inferred by curator [TFactS_via_DoRothea, TFe_via_DoRothEA]; PMID 16783365, 22761861, 22458515
- ALPP (alkaline phosphatase, placental): inferred by curator [TFactS_via_DoRothea]; PMID 22761861, 11786925
- ANGPT2 (angiopoietin 2): chromatin immunoprecipitation assay, inferred by curator [GTRD, TFe_via_DoRothEA, TRRUST]; PMID 22458515, 20213583, 29087512, 27924024
- AR (androgen receptor): chromatin immunoprecipitation assay, inferred by curator [GTRD, TRRUST]; PMID 19074551, 29087512, 27924024
- ATP8A1 (ATPase phospholipid transporting 8A1): chromatin immunoprecipitation assay, inferred by curator [GTRD, ReMap, TFactS_via_DoRothea]; PMID 22761861, 29126285, 27924024, 12351634
- B4GALT3 (beta-1,4-galactosyltransferase 3): inferred by curator [TFactS_via_DoRothea]; PMID 22761861, 18301748
- BCL2L11 (BCL2 like 11): chromatin immunoprecipitation assay, inferred by curator [GTRD, IntAct_via_DoRothEA, KEGG_via_DoRothEA]; PMID 18408765, 27924024, 24234451, 27899662
- CCNB1 (cyclin B1): chromatin immunoprecipitation assay, inferred by curator [GTRD, KEGG_via_DoRothEA, ReMap, TFactS_via_DoRothea]; PMID 29126285, 27899662, 22761861, 27924024, 17609436
- CCNB2 (cyclin B2): chromatin immunoprecipitation assay, inferred by curator [GTRD, KEGG_via_DoRothEA, TFactS_via_DoRothea]; PMID 22761861, 17609436, 27924024, 27899662
- CCND1 (cyclin D1): chromatin immunoprecipitation assay, inferred by curator [GTRD, KEGG_via_DoRothEA, ReMap, TFactS_via_DoRothea]; PMID 29126285, 27899662, 12391153, 22761861, 27924024
- CCND2 (cyclin D2): chromatin immunoprecipitation assay, inferred by curator [GTRD, KEGG_via_DoRothEA, TFactS_via_DoRothea]; PMID 12391153, 22761861, 27924024, 27899662
- CCNG2 (cyclin G2): chromatin immunoprecipitation assay, inferred by curator [GTRD, KEGG_via_DoRothEA, ReMap, TFactS_via_DoRothea]; PMID 16493026, 29126285, 27899662, 12351634, 22761861, 27924024 and 1 more
- CDK1 (cyclin dependent kinase 1): inferred by curator [TFactS_via_DoRothea]; PMID 22761861, 17609436
- CDKN1A (cyclin dependent kinase inhibitor 1A): chromatin immunoprecipitation assay, inferred by curator [GTRD, KEGG_via_DoRothEA, TFactS_via_DoRothea]; PMID 22761861, 17609436, 27924024, 27899662
- CDKN1B (cyclin dependent kinase inhibitor 1B): chromatin immunoprecipitation assay, inferred by curator [GTRD, KEGG_via_DoRothEA, TFactS_via_DoRothea, TFe_via_DoRothEA, TRRUST]; PMID 21418583, 22458515, 27899662, 12359217, 12391153, 22761861 and 4 more
- CDKN1C (cyclin dependent kinase inhibitor 1C): chromatin immunoprecipitation assay, inferred by curator [GTRD, TFactS_via_DoRothea]; PMID 22761861, 17609436, 27924024
- CDKN2B (cyclin dependent kinase inhibitor 2B): chromatin immunoprecipitation assay, inferred by curator [KEGG_via_DoRothEA, ReMap, TFactS_via_DoRothea, TFe_via_DoRothEA]; PMID 17873901, 29126285, 22458515, 27899662, 22761861
- CDKN2D (cyclin dependent kinase inhibitor 2D): chromatin immunoprecipitation assay, inferred by curator [GTRD, KEGG_via_DoRothEA, ReMap, TFactS_via_DoRothea, TFe_via_DoRothEA]; PMID 17873901, 29126285, 22458515, 27899662, 22761861, 27924024
- CITED2 (Cbp/p300 interacting transactivator with ED-rich tail 2): chromatin immunoprecipitation assay, inferred by curator [GTRD, ReMap, TFactS_via_DoRothea]; PMID 29126285, 17254969, 12351634, 22761861, 27924024
- CNOT8 (CCR4-NOT transcription complex subunit 8): chromatin immunoprecipitation assay, inferred by curator [GTRD, TFactS_via_DoRothea]; PMID 22761861, 27924024, 12351634
- CNR1 (cannabinoid receptor 1): inferred by curator [TFactS_via_DoRothea]; PMID 16690806, 22761861
- CXCR4 (C-X-C motif chemokine receptor 4): chromatin immunoprecipitation assay, inferred by curator [GTRD, TRRUST]; PMID 27924024, 29087512, 20068066
- DAAM1 (dishevelled associated activator of morphogenesis 1): chromatin immunoprecipitation assay, inferred by curator [GTRD, ReMap, TFactS_via_DoRothea]; PMID 22761861, 29126285, 27924024, 12351634
- DAPK1 (death associated protein kinase 1): chromatin immunoprecipitation assay, inferred by curator [GTRD, TFactS_via_DoRothea]; PMID 22761861, 27924024, 12351634
- DCN (decorin): chromatin immunoprecipitation assay, inferred by curator [GTRD, TFactS_via_DoRothea]; PMID 16690806, 22761861, 27924024
- DUSP4 (dual specificity phosphatase 4): chromatin immunoprecipitation assay, inferred by curator [GTRD, TFactS_via_DoRothea]; PMID 22761861, 27924024, 12351634
- EDN1 (endothelin 1): inferred by curator [TRRUST]; PMID 29087512, 19887561
- EGR1 (early growth response 1): chromatin immunoprecipitation assay, inferred by curator [GTRD, ReMap, TRRUST]; PMID 22865884, 29087512, 29126285, 27924024
- EIF4G1 (eukaryotic translation initiation factor 4 gamma 1): chromatin immunoprecipitation assay, inferred by curator [GTRD, TFactS_via_DoRothea]; PMID 22761861, 18301748, 27924024
- FABP4 (fatty acid binding protein 4): chromatin immunoprecipitation assay, inferred by curator [ReMap, TRRUST]; PMID 29087512, 29126285, 20102700
- FSHB (follicle stimulating hormone subunit beta): inferred by curator [TRRUST]; PMID 29087512, 24065703
- HYOU1 (hypoxia up-regulated 1): chromatin immunoprecipitation assay, inferred by curator [GTRD, ReMap, TRRUST]; PMID 21296878, 29087512, 29126285, 27924024
- IGFBP1 (insulin like growth factor binding protein 1): DNase I footprinting, electrophoretic mobility shift assay, inferred by curator [HTRI, TFactS_via_DoRothea, TFe_via_DoRothEA, TRRUST]; PMID 15200677, 22458515, 10385407, 15987820, 22761861, 21401636 and 4 more
- IL6 (interleukin 6): inferred by curator [TRRUST]; PMID 21185807, 29087512
- IRS2 (insulin receptor substrate 2): chromatin immunoprecipitation assay, inferred by curator [GTRD, ReMap, TRRUST]; PMID 20685959, 29087512, 29126285, 27924024
- KLF2 (KLF transcription factor 2): chromatin immunoprecipitation assay, inferred by curator [GTRD, IntAct_via_DoRothEA, KEGG_via_DoRothEA, ReMap, TFactS_via_DoRothea, TFe_via_DoRothEA, TRRUST]; PMID 29126285, 22458515, 24234451, 27899662, 22761861, 27924024 and 3 more
- KRT19 (keratin 19): chromatin immunoprecipitation assay, inferred by curator [GTRD, ReMap, TFactS_via_DoRothea]; PMID 22761861, 29126285, 27924024, 12351634
- LEFTY2 (left-right determination factor 2): chromatin immunoprecipitation assay, inferred by curator [GTRD, TFactS_via_DoRothea]; PMID 22761861, 17609436, 27924024
- LHB (luteinizing hormone subunit beta): inferred by curator [TRRUST]; PMID 22865884, 29087512
- MCM5 (minichromosome maintenance complex component 5): chromatin immunoprecipitation assay, inferred by curator [GTRD, TFactS_via_DoRothea]; PMID 22761861, 17609436, 27924024
- NECTIN3 (nectin cell adhesion molecule 3): chromatin immunoprecipitation assay, inferred by curator [GTRD, TFactS_via_DoRothea]; PMID 22761861, 27924024, 12351634
- NEK2 (NIMA related kinase 2): chromatin immunoprecipitation assay, inferred by curator [ReMap, TFactS_via_DoRothea]; PMID 29126285, 22761861, 17609436
- NEUROG3 (neurogenin 3): chromatin immunoprecipitation assay, inferred by curator [GTRD, TRRUST]; PMID 27924024, 29087512, 20033803
- NKX6-1 (NK6 homeobox 1): inferred by curator [TRRUST]; PMID 29087512, 20033803
- NLK (nemo like kinase): chromatin immunoprecipitation assay, inferred by curator [GTRD, ReMap, TRRUST]; PMID 29087512, 23144700, 29126285, 27924024
- NPY (neuropeptide Y): inferred by curator [TFactS_via_DoRothea]; PMID 16783365, 22761861
- OSTN (osteocrin): inferred by curator [TFactS_via_DoRothea]; PMID 17950246, 22761861
- PBX1 (PBX homeobox 1): chromatin immunoprecipitation assay, inferred by curator [GTRD, TRRUST]; PMID 29087512, 21401636, 27924024
- PCK2 (phosphoenolpyruvate carboxykinase 2, mitochondrial): DNase I footprinting, chromatin immunoprecipitation assay, electrophoretic mobility shift assay, inferred by curator [GTRD, HTRI, KEGG_via_DoRothEA, ReMap, TFe_via_DoRothEA]; PMID 29126285, 22458515, 27899662, 10385407, 27924024, 22900683
- PDGFA (platelet derived growth factor subunit A): chromatin immunoprecipitation assay, inferred by curator [GTRD, TRRUST]; PMID 29087512, 27924024, 19244250
- PDGFB (platelet derived growth factor subunit B): chromatin immunoprecipitation assay, inferred by curator [GTRD, TRRUST]; PMID 29087512, 27924024, 19244250
- PDK4 (pyruvate dehydrogenase kinase 4): chromatin immunoprecipitation assay, inferred by curator [GTRD, ReMap, TFactS_via_DoRothea]; PMID 29126285, 15047604, 12820900, 17079227, 22761861, 27924024
- PPARGC1A (PPARG coactivator 1 alpha): inferred by curator [TFactS_via_DoRothea]; PMID 17390079, 22761861
- PRDX4 (peroxiredoxin 4): chromatin immunoprecipitation assay, inferred by curator [GTRD, TFactS_via_DoRothea]; PMID 22761861, 18301748, 27924024
- PRG4 (proteoglycan 4): inferred by curator [TFactS_via_DoRothea]; PMID 22761861, 18301748
- PRL (prolactin): chromatin immunoprecipitation assay, inferred by curator [HTRI, TFactS_via_DoRothea, TFe_via_DoRothEA, TRRUST]; PMID 22458515, 22761861, 21401636, 19727442, 29087512, 17609436 and 1 more
- RAG1 (recombination activating 1): chromatin immunoprecipitation assay, inferred by curator [GTRD, KEGG_via_DoRothEA, ReMap, TRRUST]; PMID 29126285, 27899662, 21655267, 27924024, 29087512
- RARS1 (arginyl-tRNA synthetase 1): chromatin immunoprecipitation assay, inferred by curator [ReMap, TFactS_via_DoRothea]; PMID 29126285, 22761861, 18301748
- RPS6KA3 (ribosomal protein S6 kinase A3): inferred by curator [TFactS_via_DoRothea]; PMID 22761861, 12351634
- SLC16A1 (solute carrier family 16 member 1): chromatin immunoprecipitation assay, inferred by curator [GTRD, ReMap, TFactS_via_DoRothea]; PMID 22761861, 29126285, 27924024, 12351634
- SMAD4 (SMAD family member 4): chromatin immunoprecipitation assay, inferred by curator [GTRD, TFactS_via_DoRothea]; PMID 22761861, 27924024, 12351634
- TAF11 (TATA-box binding protein associated factor 11): chromatin immunoprecipitation assay, inferred by curator [GTRD, ReMap, TFactS_via_DoRothea]; PMID 29126285, 22761861, 18301748, 27924024
- TCAF1 (TRPM8 channel associated factor 1): chromatin immunoprecipitation assay, inferred by curator [GTRD, ReMap, TFactS_via_DoRothea]; PMID 22761861, 29126285, 27924024, 12351634
- TIMP3 (TIMP metallopeptidase inhibitor 3): chromatin immunoprecipitation assay, inferred by curator [GTRD, TFactS_via_DoRothea]; PMID 16690806, 22761861, 27924024
- TLE4 (TLE family member 4, transcriptional corepressor): chromatin immunoprecipitation assay, inferred by curator [GTRD, ReMap, TFactS_via_DoRothea]; PMID 22761861, 29126285, 27924024, 12351634
- TMEM47 (transmembrane protein 47): inferred by curator [TFactS_via_DoRothea]; PMID 22761861, 12351634
- TNFSF10 (TNF superfamily member 10): chromatin immunoprecipitation assay, inferred by curator [GTRD, KEGG_via_DoRothEA, TFactS_via_DoRothea, TFe_via_DoRothEA, TRRUST]; PMID 22458515, 27899662, 12351634, 22761861, 15632117, 27924024 and 2 more
- TXNIP (thioredoxin interacting protein): chromatin immunoprecipitation assay, inferred by curator [GTRD, ReMap, TFactS_via_DoRothea, TRRUST]; PMID 23803610, 29126285, 18301748, 22761861, 27924024, 29087512
- WNT16 (Wnt family member 16): inferred by curator [TFactS_via_DoRothea]; PMID 22761861, 17609436
- WNT4 (Wnt family member 4): chromatin immunoprecipitation assay, inferred by curator [GTRD, TFactS_via_DoRothea]; PMID 22761861, 17609436, 27924024

Transcription factor: FOXO1 (forkhead box O1)
